Set: Human enterovirus 94 2A
Species: Homo sapiens
Database: Enrichr library Virus-Host PPI P-HIPSTer 2020
Set type: human proteins that interact, or are predicted to interact, with a virus or viral protein
Resource: http://phipster.org/

Genes (15):
- CD8A (CD8 subunit alpha)
- ELAVL1 (ELAV like RNA binding protein 1)
- GRB2 (growth factor receptor bound protein 2)
- LILRB1 (leukocyte immunoglobulin like receptor B1)
- SFN (stratifin)
- SRC (SRC proto-oncogene, non-receptor tyrosine kinase)
- STAT1 (signal transducer and activator of transcription 1)
- STAT3 (signal transducer and activator of transcription 3)
- VCAM1 (vascular cell adhesion molecule 1)
- YWHAB (tyrosine 3-monooxygenase/tryptophan 5-monooxygenase activation protein beta)
- YWHAE (tyrosine 3-monooxygenase/tryptophan 5-monooxygenase activation protein epsilon)
- YWHAG (tyrosine 3-monooxygenase/tryptophan 5-monooxygenase activation protein gamma)
- YWHAH (tyrosine 3-monooxygenase/tryptophan 5-monooxygenase activation protein eta)
- YWHAQ (tyrosine 3-monooxygenase/tryptophan 5-monooxygenase activation protein theta)
- YWHAZ (tyrosine 3-monooxygenase/tryptophan 5-monooxygenase activation protein zeta)
